Organism: Homo sapiens
Source: Gene Ontology annotations
Aspect: molecular function
Evidence codes: EXP inferred from experiment; IBA biological aspect of ancestor; IDA direct assay; IEA electronic annotation; IMP mutant phenotype; ISS sequence or structural similarity; NAS non-traceable author statement

Genes annotated directly (16):
- TYMS (thymidylate synthetase): enables, IDA (has input TYMS) PMID:1924359
- DHFR (dihydrofolate reductase): enables, IDA (has input DHFR) PMID:8490020
- IREB2 (iron responsive element binding protein 2): enables, EXP PMID:1946430; EXP PMID:7983023; EXP PMID:8041788; IEA
- CPEB2 (cytoplasmic polyadenylation element binding protein 2): enables, ISS; IBA
- PURB (purine rich element binding protein B): enables, ISS (has input MYH6; occurs in cardiac muscle cell)
- SHMT1 (serine hydroxymethyltransferase 1): enables, IDA (has input SHMT1; negatively regulates glycine hydroxymethyltransferase activity) PMID:10995219
- PAIP2B (poly(A) binding protein interacting protein 2B): enables, IDA PMID:16804161; IEA
- PAIP2 (poly(A) binding protein interacting protein 2): enables, IEA
- CELF4 (CUGBP Elav-like family member 4): enables, NAS PMID:10893231
- PURA (purine rich element binding protein A): enables, ISS (has input MYH6; occurs in cardiac muscle cell); IEA
- ZNF540 (zinc finger protein 540): enables, IMP (has input ELK1) PMID:16815308
- ACO1 (aconitase 1): enables, EXP PMID:1946430; EXP PMID:7983023; EXP PMID:8041788; IEA
- CELF1 (CUGBP Elav-like family member 1): enables, NAS PMID:10893231
- RARA (retinoic acid receptor alpha): enables, IEA
- CPEB1 (cytoplasmic polyadenylation element binding protein 1): enables, ISS; IBA
- CPEB3 (cytoplasmic polyadenylation element binding protein 3): enables, ISS; IBA

Genes annotated directly: enables, IBA (5):
- CPEB4 (cytoplasmic polyadenylation element binding protein 4)
- GIGYF2 (GRB10 interacting GYF protein 2)
- ZFP36 (ZFP36 zinc finger CCCH-type)
- ZFP36L1 (ZFP36 like 1 zinc finger CCCH-type)
- ZFP36L2 (ZFP36 like 2 zinc finger CCCH-type)

GO term: mRNA regulatory element binding translation repressor activity
Antagonizes the ribosome-mediated translation of mRNA into a polypeptide via direct binding (through a selective and non-covalent interaction) to nucleic acid.
Identifier: GO:0000900
Synonyms: translation repressor activity, mRNA regulatory element binding
Parent terms: is a translation repressor activity
